Gene set: SK-PN-DW
Species: Homo sapiens
Database: Harmonizome dataset Sanger Dependency Map Cancer Cell Line Proteomics
Description: cell line derived from Other Solid Cancers Tumour (Cell Model Passports, SIDM01097)
Link: https://cellmodelpassports.sanger.ac.uk/passports/SIDM01097
Set type: cell line
Association: gene-cell line associations by differential expression of genes across cell lines
Measurement: protein expression by mass spectrometry

Higher abundance (99):
ABHD6, AK6, ARHGAP17, ARPC1A, ASCL4, ATG16L1, ATXN10, C12orf57, CAD, CCDC106, CCT3, CD40, CGGBP1, CHAF1B, CNOT6L, DHX30, DYNC1LI1, EIF2B3, FAF1, FAM162A, FILIP1, GLG1, GMFB, GNL3, GPD1L,
GSTM2, GSTM3, GTPBP8, HOXC10, INVS, KDSR, KPNA6, LOC100653005, LRRC40, LRWD1, LTA4H, MAP4, MSH2, MSH6, MTA1, NAB2, NAF1, NOSIP, NR0B1, NT5DC1, NTMT1, NUMBL, PALS2, PAPOLA, PBX3,
PDCD5, PDIA5, PHAX, PM20D2, PNISR, PNO1, PPAT, PPP1CC, PPP2R1A, PPP2R2A, PPP2R5E, PPP5C, PSRC1, PTBP2, RBM27, RBM45, RFC1, RFC2, RFC4, RNASET2, RNF5, RUVBL1, RUVBL2, SAMD1, SEC13,
SMARCB1, SMC2, SMC4, SORD, SRM, SRRT, TARDBP, TBCC, TCP1, TMA16, TMUB1, TRAJ9, TRAPPC8, TRIM24, TSLIG3A, TSPAN13, TUBA4A, UAP1, UMPS, UTP4, VTN, WDR77, XRCC1, ZC3HAV1L

Lower abundance (96):
CMPK2 ANO6 VMA12 TEX11 DNM1P26 MCM3AP DOCK2 WRAP73 ALDH2 ITSN1 MYADM WWC1 DENND5B CBX4 NAA40 COL12A1 DMAP1 MPRIP RALB CHMP6 SERPINB8 PDHX PPFIA1 ARMC8 LOX
BTN2A1 FKBP2 PI4K2A FMN1 AP1G1 ZDHHC5 STK24 DNAJB12 WIPI2 ENG XYLT2 SYF2 MTFR1 PYCR2 CD81 SLC27A1 FBXL18 HRAS ASXL2 DCTD ABCB10 MUC3A HLA-F NUP210 PHKA2
CANT1 UBAC2 RER1 TMEM123 PIEZO1 SPICE1 MYO18A NDUFAF5 TBCE ETFB NFXL1 SLC20A1 ZFAND3 MRPS21 PTGR1 MCFD2 GALNT1 MMP1 KIN S100A10 SPRYD7 RALBP1 OSBPL6 PPIC QSOX1
TOLLIP CSRP1 PADI2 SLC25A10 FERMT3 RNF167 NFKB2 SNX17 ALCAM DNAJC21 PARVA L3HYPDH SKA2 ARID5B ATP2B4 UQCC1 POLR2M AK5 TRIM3 GOLM1 CUL4A
